Organism: Homo sapiens
Source: TFLink, small- and large-scale evidence (part 2 of 3)

Targets, continued:
CCDC134 KDM5C UBE4A ATP6V1E2 PROCR PPME1 GRM7 AQR TRIM28 ESRRA WDR4 C1QTNF7 DTX3L LRIG3 MZT2B CCDC126 PKD1 HSPA4 TRMT13 GALNT5 WIPF1 ZBED6 UBE3C RPS8 WSB2
CNOT10 BZW1 SMG7 FMN1 AVPI1 DHDDS PABPN1 MAN2A2 GPR160 OGG1 NHLRC2 IFT52 MPP4 KTI12 DTX4 DCTN5 TMEM181 GRPR BRF2 SCN2A HNRNPM ZBED4 TEX19 SORBS1 TMEM100
AQP6 NKIRAS1 CCDC9 DHRS1 MUS81 SKIDA1 OLFM2 PEX5 UVSSA GLI4 IFRD2 PRRC2C TRAF5 SUN3 LMBR1L MECOM ZCCHC8 MED18 ABT1 DOCK9 TRAJ48 STXBP1 GSTA4 CLPP LINS1
XPNPEP2 RBM41 STK11 TEAD3 HNRNPU B3GNT3 GMFB FBXL13 MIPOL1 TUBAL3 GCNT3 LORICRIN LHFPL5 TRAPPC8 TOR3A PCSK5 DDIT3 VPS39 PWWP2A MMUT TAF7 BRCA1 ERC2 PRR5L PPT2
TAF12 TOM1 TMEM63A BMF CCDC6 PHLDB1 BCL9 OTUD6B CTSS TUSC1 ITM2C NUDT4B TBC1D2B TMEM63B TRIM56 GLCE HEY1 METTL1 LAX1 WBP1L DUS1L IAH1 PIGU UTS2B COXFA4
NIPAL3 FCHSD1 ISL1 RRP9 COIL CAPN1 KCTD14 MFSD11 TOR1AIP2 EEF1E1-BLOC1S5 VPS9D1 PPP1R11 ACADVL DNAI7 TM2D3 SAMD10 CLDN15 GALNT16 ZNF292 SGPL1 ALPK2 DKK4 FOXP1 VNN1 DYM
EEF1A2 PDE4C GAN ANXA11 DCTN1 HNF4G PROCA1 TMEM33 B3GALT6 HLA-A KCNK10 HDDC2 AP5B1 OLR1 CFHR4 STARD5 ELOB DEPDC4 ZBTB12 BANK1 HMSD ZNF280D ZSWIM4 RSBN1L DBR1
IQCK SERTAD2 THBS2 RHOJ MTHFD1 HPGD CAMKK1 PNLIPRP3 GDF9 PPP6R3 SEC62 SERTAD1 NSUN2 HDHD5 KRTAP4-8 DHRS13 MACROD1 GPBP1L1 NT5DC4 SLC22A16 C1GALT1C1 PRKCH ICAM5 SBNO2 AQP1
RPS15A CMC1 RAD54L2 AHSP INAFM2 CALHM5 FBXO22 ZNF331 SNX21 VPS37A BEND3 SLC1A4 APRT KCNJ5-AS1 CLN3 KDM4A MAP3K2 MRGPRX3 OSBPL8 GJB2 OGA TBX6 MCF2L2 ZFYVE27 PTPRU
VOPP1 MTUS1 ITGB8 BKGD P4HA1 H2BC17 AP4S1 ATRX EVI5 GCKR MARCHF10 PARP4 ORC5 PSMB3 RNASEK CIRSR GIPC1 IL6R RAB8B TCF3 NAPSA PRAG1 RPL7A DZIP3 SULT1E1
FAM3C CCDC77 CKAP2 ULK4 PRPF40A TOP6BL EIF2AK3 ARVCF CCDC116 DENND6A LIPT2 HEXA HAUS4 CUL3 CDH5 PLXDC1 SLC33A1 SNAP29 LRP12 SYDE1 ERMP1 ADCY9 CALCOCO1 H1-4 DEFB104A
GABPA C11orf68 STRADA GMPR2 MCF2L ZNF398 SLC25A40 TDRD15 MUTYH NOSIP NNT SEC13 SYT1 BTBD9 LRP6 MTMR12 DNPH1 TTLL1 TRAF6 ARL14EP C19orf38 RCOR1 SOCS4 EHMT2 SLC60A1
AHSA2P ZFP57 ALKBH2 PCSK6 PSMD8 VPS26C POLE TNFAIP3 RPL8 CRISP3 NTRK3 PNPLA2 MLXIPL POLL TRIM36 ZNF319 FICD SESN1 PAF1 DLC1 METTL17 SNRPA1 CFB SCG3 RAD51C
DMXL2 TRIML2 TMSB4X ZHX1-C8orf76 PMFBP1 SF3B4 ESYT2 COX7B SNRNP200 PLK2 NPB TPX2 MYO5C SNRNP25 PPA2 PBX1 MVK WDR83 RBAK-RBAKDN ARID5B BICD2 TRPS1 LRRK2 PUSL1 PHRF1
ASCC2 CACNB4 UTP3 FUT5 SPOP SCN9A GOLGA2 KLHL18 UBE2G2 CADPS2 WDSUB1 ASB16 ANKRD33B LINC02898 FAM111B HINFP RNASE6 CEP170B MRTFA HSPBP1 RIOX1 CCDC88C AEBP2 FBXO32 ZSWIM9
BMP2K NOSTRIN CSMD3 USP1 CHMP4A CNTN4 OR2AT4 KCNK5 CAMK1G LEMD3 CEP126 VPS28 NIF3L1 ZNF799 CNBD2 PDP1 CSGALNACT2 PRDX2 SPNS3 KMT2B POLR2K IGSF6 MTO1 SIRAL2 STRA6
PSPH TMT1A PEX13 PAK2 USP11 MTA2 SYTL2 MEN1 NUDT1 UQCR11 DLAT RNF13 SEC24D DHCR7 FERRY3 KCNQ5 LCP2 HOXC11 OLFML2B SQOR DYRK1A APBB2 RANBP3 TRAFD1 BTG1
VPS51 SHE RPL19 SLC2A14 ATP6V0B STT3A CDK5 SERPINB13 CENPM ZNF180 SNX9 KLK10 POLA2 TRDJ1 CCDC28B ZNF385D CYP3A4 NTRK1 CXCL14 AARS2 SEPTIN5 STX12 GPATCH3 SLC4A9 RPS21
ZNF7 USF2 CLIP2 FBXL5 MICOS10-NBL1 ABCB6 RPS6KA5 EVI2B OTUD3 VAMP8 TMEM126A NIBAN1 KRT10-AS1 AKNA ATXN7L3 SLC12A6 NEK3 RNPEPL1 LMBRD2 ZFP64 RPS19 VWA5B1 PDK1 OR9A4 IKBKG
TFDP2 MAP3K21 MS4A4E ZNF570 USP2 YIPF5 TPP2 CALR STC1 FAT1 LRP2BP ABCC3 STARD13 NAB2 RPS14 TRAP1 NMRK1 TRAJ6 PELI3 GGA3 FBXW4 RBFOX2 ACIN1 RASSF5 C8orf74
ZDHHC6 HRAS EPB41 GINS4 GET4 IDO1 CORO7 TSTD3P ARHGEF18 CCDC106 ADPRHL1 NTN4 BICDL1 BZW2 GOLGA7 CRACD NUTM1 TXK SETD1A UBE2D3 DDI2 C20orf141 TIMM10 DRP2 TRIM29
TEAD4 DDX10 DESI2 STX10 MRPL9 BRINP2 MBOAT1 RIC8A YIPF4 SPATA31G1 PANO1 ACCS TMEM200A TSLIG3C ALPL PLCB1 GPRC5C METAP1D HARS2 KCTD16 SIRT6 CAMK1 GPR3 CDC73 ZBTB20
TRPM1 SETD5 FSTL3 TM2D2 LSS GLI3 OSBPL5 EDEM3 POLD2 H2BC14 BST2 IRF2BP1 RBMS1 PSD3 XYLT2 APOLD1 APH1A PTPN21 RFX2 GABRE ALDH3A2 FEZ1 SYT5 MMAA GPR39
KCNQ1 HLA-G MBD1 ANXA3 AIFM1 CYBC1 IL17RA TRIM26 SMARCD3 ATL3 CEP97 HSPB9 SRXN1 ADD1 SSR2 CASP6 DDB2 DAPP1 NDOR1 PDLIM4 CHI3L2 DAP3 TMEM218 SGPP2 PSEN1
CCN2 XPOT TSPAN7 ACOXL NR5A1 KRTAP2-3 MCAT SERINC3 NDUFS2 CALHM4 F8 CA13 PRH1 WASHC3 SEC23B LRRN3 ITGA3 LONRF1 HSD17B11 LCA5L ZNF510 TAF6 MRPL34 PCCA STAG2
PARP14 NSL1 PIP4P2 ENO3 REXO4 RILP NUTF2 CRY1 RHOG DDX11 CA11 STEAP2 FAM76A ANKRD28 RBBP8 NEDD9 ARMH2 TIMM22 SERBP1 RPL3 R3HCC1 TMEM35B ZNF627 GARIN1B PDXDC1
RAB11FIP1 STIM2 FANCA GRPEL2 AK3 MASP2 FAM168A SKIC3 ANKRA2 RICTOR FYCO1 ASPM BCAR3 PSMD4 UBE2K H2BC3 C17orf75 PLA1A FAM177A1 CCAR1 EDN3 GABPB2 PTGR2 RPL28 SYNGAP1
FLI1 GHITM GNG7 LRP1 MTMR11 MYNN CASC3 SEC61A2 CTNNB1 USB1 FBN1 SYS1-DBNDD2 GALK2 TBC1D10A POC1B CDKN1B WDR90 HAS2 HMOX2 PPIL2 CNGB1 PET100 PIAS3 PIGW RMP64
NUP58 LAMA3 PRG2 CDH22 DNAJA4 COPS6 GOLT1B API5 SPIN1 ALDH2 DNAH6 TSEN34 DMD IL10RA MAP3K5 CES1 POLR1A SNPH TMEM92 ITGA2 FCRL2 GGA2 DDX1 P3H1 MARK3
B4GALT5 ADSS2 SLAIN2 ALG1L2 MORC2 EPN2 RNF187 ZSWIM7 GARIN5B GPATCH8 CYB5B MECP2 SLC16A4 MAGI3 RPS9 TRIOBP CA14 FARP2 XYLT1 USP5 SRP19 G6PD H2AC25 MATR3 MEX3B
RIPOR3 CXCL10 C2CD5 CLDN3 CCNJL C4orf54 PLSCR2 ZNF2 MT-ND1 ARRDC4 MYO9B ZFYVE26 PLCD1 DCLRE1C TRHDE JSRP1 PRICKLE4 PTP4A2 ELF3 MFSD6 SRGAP1 REL VRK3 STK36 FPR2
PITPNC1 VARS2 EDDM3B S100A7A GOSR1 ZNF622 NAA20 C4BPB PLCXD2 GMPS AMN1 TTC33 TOMM5 WDR19 POC1A APOL6 RDM1 MARF1 PIGX SLC35D3 LYPD1 TMEM18 KCTD7 RAC1 RAD23A
TRIP4 SYTL1 USP3 REPIN1 FAM135A KIRREL2 MRPS7 SLC29A1 TAF8 PSMD2 ACVR1 CELSR1 KIFC1 DCLRE1A LRRC49 ENAM POLR1G SLC41A2 PTGER1 PPP1R21 RBMX2 SEC22A RALBP1 CCDC39 TULP4
CD93 MRPL49 XRCC2 NIPA2 HOXC4 NPAS2 TRA2B FUS HHLA2 KLF4 VAMP7 WDPCP CNKSR1 TRAJ7 FCSK HEMK2 CCR3 BRAT1 LSM4 UBL7 CDC14A EDEM1 TRIM4 MED24 PLEKHG1
RAB3IL1 HTD2 DHX16 HDGFL2 STPG1 TRAJ34 BLOC1S1 MAP4K3 ZNF84 CMBL ATP5MF EXOSC4 EIF3B PTPN4 TMEM39B PARP9 TBC1D12 TJAP1 SPTAN1 TUBG2 OPA1 NEK11 CTTNBP2 TLCD3B STON2
SACK1D TET1 SLFN12 UBXN11 UBA5 HCN3 C1RL SSBP2 NFRKB PVRIG UBAP1 IRAG1 UBE4B COPS7A STKLD1 DSC3 ZNRF1 LUM NUDT15 HAPSTR1 CYB561A3 MCEE AMOTL1 HSD17B4 BPNT1
NXPE3 ZHX3 SLC66A2 DAXX TTLL4 ZNF565 MYO16 LAS1L MAPK6 TCTN3 SCRG1 CPNE4 CUTC ERN1 EBF1 SH3BP5 CIB1 TRAV26-1 SMIM36 DHX15 SNX25 CAPS2 GLG1 TULP3 WNK4
IFI6 SMYD3 ANAPC1 PKP3 FZD1 MITD1 TRAJ18 CCL2 GBX1 DUSP21 RHEB RPL32 ADAMTS9 NIPSNAP2 PILRA DRC8 STX6 THNSL2 ING5 PITRM1 CBX3 CYP2S1 TPCN1 SLC5A6 ZNF138
LUZP1 EAF1 ATP5MF-PTCD1 TWNK ETF1 SLC25A4 AKAP6 NCK1 ANKRD34A CHD7 PSMA4 FOSL2 DPY19L1 MSMO1 BNC2 MYLK OR52K1 DNASE1L1 SCYL1 EHF DMPK GBA1 DBI GKAP1 JAK2
EOGT NPDC1 CENPBD1P ACOT8 BATF DIP2C SUGP1 IFIT5 PINX1 HSPBAP1 IFI27 SLC7A7 PIK3C3 URM1 MID1IP1 ZNF227 ASMTL DZANK1 RASL11B BCAT2 CCDC73 TMEM127 OCC1 MARCHF6 BCKDHA
ARHGAP23 PPP1R2 TBC1D17 SMAP1 SLC43A2 DYNLL1 ACY1 ATXN2L IPO8 SEC23A RPL37A SEC24C ZNF641 CBR3 GSTCD ACADSB ZNF566 PDIA5 BFSP2 ECHDC2 RPL18 FOXM1 PRMT1 THTPA COX6B1
ZNF574 MYO1D ZFAND2A SENP6 PSAPL1 TK2 TTK ZNF57 GPR161 TMEM43 DPP8 CRYBG1 SPATA17 SYNJ1 OSTF1 FBXW7 MPP7 DDX54 GCDH PROM2 DLD C20orf204 TUFM RAPGEF5 C6orf89
LYPLAL1 SPATC1 SPATA6L NLRP10 NABP2 TAPBPL PLSCR1 SEC31A IL22RA1 PHYHIP UBA3 VPS72 CHD9 SETD6 KDM4C SLX4IP HCFC1 SCAF1 OTUD4 POLR2M NXN ESAM SLC25A28 TUBG1 NDUFB7
HOXB7 RPL5 PRKACA TMEM204 SMAD1 OR4D6 MEA1 CCDC13 AP1M1 PHAF1 UACA NRCAM ASTL USP6NL ANKEF1 LMAN2 HAVCR1 UBXN2B GTF3C1 ARL6IP1 H1-0 FAM91A1 ANKRD23 ZNF785 CLU
B3GAT3 ZNF561 GIN1 ATP5MC2 SLC6A11 OIP5 MTCP1 TNS3 CLTA ZNF706 TMCO1 LCE3E WDR77 SF3B2 NIBAN3 SLC12A1 RAD9A SMO TSPO2 MATN1 BSDC1 KLHDC10 TMEM182 PDCL ETV5
RAP1A AK7 ZNF207 LRRC74B DDX17 UBQLN4 MAPRE1 AURKA ISYNA1 NAT9 CCDC190 POPDC2 TSPAN9 E2F2 MIS12 BROX PAK4 ARNT2 NPM3 KDM5B MRFAP1L1 KBTBD3 DNAJC15 ALDOA MBD2
PSD BAG6 ARFRP1 LRTM1 CLINT1 PLEKHM3 IBTK PHTF1 IQSEC3 GEMIN6 EPDR1 ATP6V0E2 DYNC2I2 TSPAN19 INCENP RIMBP2 GPNMB ADTRP OCEL1 SPAG9 R3HDML TYSND1 PRKAG2 GPRIN1 RNFT1
ZNF649 ZDHHC1 TMEM140 UBE2G1 EMC4 HADHA THADA MYLIP ADGRL1 MTMR3 DNTTIP2 FOXRED2 TBC1D23 DTHD1 THAP2 ARHGAP17 PTPRO PTK2B CNOT6 PPARD PLCD4 MANEA STX4 C19orf33 APBB1
SIPA1L3 CD300LG SF3B6 GPANK1 MRPS27 NCAPG ADGRE5 NR2F6 FAM151B PQBP1 GRHL3 STAB1 CLPB SYAP1 ZNF221 UGT2A3 PIM2 GMPPA UCHL5 TM9SF1 SLC39A2 XAB2 LAMC3 FAM168B CDC50B
NIBAN2 HROB C15orf61 KLK8 PLEKHB1 DPYSL3 CYFIP1 LRP5 EXTL3 MYO9A PLCL1 SIAE LAT2 NUP188 TUBB6 TRMT1 NAXE DNTTIP1 CTXN1 CFL1 VIL1 SBSPON AK1 EIF3I IMMP2L
GPR183 YAE1 WDFY4 TNF IQUB NUDC TAMM41 CLUH CTCF KLHL3 ARHGAP29 LCE3D CEP104 SIKE1 SMCO2 GTF3C2 HTATIP2 LAMTOR1 RBBP7 SULT6B1 SLC35C1 ASNS CLIP1 POLD4 LIME1
GLRA1 NFKBIZ SAMD4A NHS AHCY HNRNPH2 TRAJ45 KLRC2 JKAMP METTL9 CSNK1D FILIP1 FRA10AC1 NOL12 LRCH2 PACC1 GNGT2 STMN3 RFC5 ZNF473 SARS2 THSD4 TMCO4 PSMC4 QTRT2
TMEM115 ZNF396 GRIP1 NCAPG2 TACC1 ABHD14B MT-ND6 MOK CHD8 RFK ALKBH4 CYP39A1 RELT RHEX CD160 ARG2 ISG20L2 ZNF548 BTG2 MAPRE2 MSANTD4 CASP9 SFXN2 SPAG4 DENND2B
PPP1R12A PLK1 PTGR1 GLRX PMEPA1 PARP3 LBR PSMA5 PNPT1 HBP1 NFE2L1 ITGAM NKAPD1 UBE2A KTN1 PM20D2 PIGP ZSCAN9 EVI2A CLEC16A PSMC3 KLC1 SHARPIN CCNG1 SSR3
CPXM1 JMJD1C DCUN1D5 PSAP ATXN1 PTX3 NDFIP1 EHBP1L1 NPPB ARHGEF12 CD274 WNK1 MT-ND4 PSMB10 RAPH1 PHF11 HSPA14 MKNK1 YWHAE RP9 ZNF343 TRIB3 ACP3 MYO1C TFG
TRAK1 MAPK9 CCDC91 TBC1D14 PALB2 NOS3 SNX31 RMND1 SFT2D3 RND1 GCHFR CYB561D2 TPK1 METTL6 CCNB1IP1 TBC1D10B TPRG1 HECTD4 MTERF3 INTS11 TSPAN3 HDAC4 FGGY VEZT ZC3H12D
SDE2 MCRIP1 SMIM1 MAL2 BBS9 ZC3H12B NAALADL2 SSUH2 GSK3B LAMP1 ABCF1 MNAT1 HSPA12A HBEGF LY86 EMD RAET1G UCK2 ZFC3H1 ZNF540 OR6N1 NPTX2 FITM2 MTBP VAPA
AKAP4 SLC35E2B GTPBP1 PDE4D ACAN EBAG9 FUCA1 MED1 BLZF1 POP5 PSMD11 CARS1 GNPTAB ARHGAP26 PSMB4 PDRG1 ALAS1 VCP TMPPE PYCR3 SYP SRD5A3 SRMS PPIP5K2 TYW5
SLC30A5 CACTIN VSIG1 MLIP NOD2 KIAA2012 GOLM2 NAPG EPB42 MDP1 H1-1 CCNL1 METTL4 IQCN LPCAT3 ZNF646 PPP4R1 CD53 ATP5PF CDK7 IRAG2 YPEL5 ERVFRD-1 RUFY2 ZNF839
AP2A1 PHYH CLK2 MPHOSPH9 HEATR5A NUDT17 ESCO1 NUP50 ID3 SNAPC2 CREBZF FAM167A ATP6V1G2 C20orf144 GADD45A ERP29 SCYL2 NMUR1 CD63 ARPC4-TTLL3 PCBP2 BECN1 LRPPRC NEK5 GPR107
C1orf105 LARP7 SLC38A6 TTLL6 CP SLC35H1 TFAP4 C22orf46P ABHD17B MSH4 KLF10 CITED2 SHC1 ATP5F1D RNF34 BHLHE41 IRF9 SEPHS1 KIF20A MIEF2 AP1M2 MUC1 KLHL20 CARF MVP
TMED4 PMS1 S100PBP TMEM184B CSRP2 ARMC5 SORBS3 MAP1LC3B2 AKIRIN1 FBRSL1 DFFA CASP1 RPS23 CD59 WWC2 DGAT2 LSM5 MRPL24 LARP6 CBLL1 CPSF3 CSNK1E ISG15 POGLUT1 ZC3H14
NBPF1 CYRIA CCT6B PRKAA1 TTLL12 TPPP3 ZFP36 UGGT1 CBX5 MAGT1 DDX5 FRAT2 LAMC2 NDRG1 SERPINE3 SLC28A3 FKSG59 TMEM131L RPS6KB2 SUMO1 S100Z C2CD3 DGKB CELF1 VTA1
BBS5 TXNDC11 PALM SMIM20 HDHD3 MIA3 PGPEP1 PCCB MYOM2 PPARA PKP4 ORC4 MMP10 DDX53 DCD SNAI1 TCP1 ELK1 PTPRN PRPF8 PROSER1 SLMAP BRIX1 ZPBP2 SAMTOR
HSP90AB1 ZMYM2 COG3 MYBL1 ZNF445 CBLN3 DNMBP MIA2 FRRS1 XPO7 XRN2 MANSC4 PLB1 FBXO43 CSKMT CIAO2B NTAQ1 EPHB4 MYOM3 KIF13A TSPAN1 PRRC1 CLVS1 HNRNPAB FBXL16
TMEM263 SRCAP SPMIP6 GLA FBXL18 MACC1 DDOST EREG FAM124A DHX35 SELENOP DNAJC30 HSPA9 LCORL APOC2 CEP290 ZNF174 SLC39A8 TLCD4 RUSC1 TOGARAM1 MKRN3 B2M ZGPAT MINDY2
TCEA1 KIAA1328 ERAL1 CD74 MBTPS1 IGF2R SNX8 INTS4 NBN SLC43A3 NEGR1 ATP6V1B1 OR9G1 TNRC6C WDR59 ORMDL3 NWD1 PCM1 DRC12 KLHL41 MANSC1 ZMAT4 PLAAT3 CLMN VAPB
KIAA0319L DST RASIP1 ODC1 VTI1A KRT34 LRRC7 ZNF692 SYT11 VRK2 TTC7B HPS3 PRPF38A SNRNP48 FLII SLC22A5 COX16 HNRNPK CPNE2 HDAC6 MCUB NAA16 C1S MPHOSPH10 SUN1
PTPRE SNRPE SERINC5 NUMB FEZF2 CCDC61 CYB5R3 TBC1D9B STAT5B HEXIM2 SLC25A27 AUTS2 GTF3C3 ANKRD24 PMM2 ZBTB44 ATAD3B AFG1L CLUL1 CCN3 CCNO ZBED8L AKIRIN2 SLC26A8 SLC25A1
KRCC1 PARP12 SAXO6 JTB ACSL6 MYCBPAP AJUBA CARD19 PTAFR ZNHIT6 MIR1915HG OAT RUNX1 DLGAP1 CKMT2 RNF144A DNAJC11 MNT APEH RPS26 BSN PPP1R12B HNF1A PPP2R2A MAST1
C2orf92 HECW2 NETO2 AFF1 TLDC2 ERO1B ICE2 TPT1 SERP1 PCBP1 DERA TMEM11 DDX21 CCN5 GFAP CASP14 UBC RBM12 MRPL28 CASZ1 ZNF367 CD46 NUP35 PLRG1 TLX3
JARID2 ING3 AAGAB PGM2L1 COX17 CLP1 TUBGCP6 RLF RPL14 HNRNPUL2-BSCL2 SNX12 SPATA2 ZNF891 TM7SF3 TJP3 CDIP1 ZMYND8 BMX HOXC10 DYNLT2B ZEB1 MYO18B FRRS1L NADK2 COX18
GOLT1A RCC2 HOMER1 SRF TIPE1 ZBTB7A C5orf24 C1orf216 ITGAE KDSR PNISR SNUPN CDKN1A PLEK BMP1 RTF2 SORT1 TANK RNF139 TRPV3 CLDN1 SLC49A3 RNF123 PRDM5 POLD3
BTBD2 AGO3 GSDMD SRSF7 TRPC4AP STK17B RNF4 IL21R TTC14 NREP PTTG1IP RAPGEFL1 ATP2B4 PDLIM3 SLC34A1 ZFYVE28 CEBPE IL16 YIPF6 GIGYF1 ECPAS KEAP1 GPA33 RRP1 RNF121
RFXAP RNF149 PTCD2 RAPGEF2 HDAC10 TFB2M PLS1 ZFYVE21 TMEM171 PAQR3 DENND10 ITGBL1 TMEM39A ECE1 OR51E2 VEGFD ZBTB7B ZMYND10 LHX1 TFAP2A MED15 SLCO4A1 WHR1 VSIR FADS2
SLC35B1 MEAF6 HSD17B6 UQCRH ZFP62 SPATS2 PGBD4 KIF1C SDCCAG8 ARPC2 XKR8 VWA5A VWDE PSMA6 ZNF461 AMPD3 ATP5IF1 MAP2K3 SNU13 VPS53 ZNF791 DHX29 MGP FCHO2 PTPRB
ZSWIM2 TMEM250 NCAPD3 SYN1 LILRB1 LRCH3 BLCAP PI16 SBK2 OVGP1 DRAP1 IGHV3-64 MAP1B ABITRAM RPP14 CIAO2A PAPOLG GPX1 PCNX1 NDUFV2 SLC2A12 IGFL2 RPN1 EMC1 ALG6
TFPI2 CDH18 GPC2 RPTOR CTBP1 EPB41L4A TRAPPC14 XPO5 SSNA1 PPP1R16B CERS4 KIFAP3 AGPAT4 GCNT1 NDEL1 ATG101 EYA1 CHPF BRIP1 HHIP PIK3R1 CSTB CCDC124 WDR64 BORCS7
UBFD1 TRERF1 TCP11L2 CFAP20 SFT2D2 ACBD6 SLC39A3 TMEM52B ORAI1 ADCY7 STAT2 MAPK1IP1L YBEY RALA C15orf62 CPA6 COL4A2 PKLR PPIC ZNHIT1 SHC2 FKBP2 STK32A VEZF1 ACTA2
OMG CHAC1 PCDHB13 FAM8A1 TXN TMEM132A TAF1D CAMSAP1 MDFI HECW1 NUDCD3 EIF3L FGF7 ANKAR SEMA3G GCN1 H4C1 CCR7 SPPL3 STRC RPA1 PFN1 TLK2 KIAA1586 MERTK
C22orf39 ZKSCAN3 MICU1 PEX2 PRR5 KCNH5 CLDN6 SLC5A5 RRAGC TRADD HMGXB3 NANS SIRT1 IL6ST ZNF354B DDIAS APBA1 NDUFAF5 LITAF PACRG SCRN2 CCDC149 EEIG2 SNAPC4 MLXIP
ZNF580 GSAP NCK2 CERCAM MLEC RBM4 IL19 JRK ZNF213 CELF6 UGP2 MDH1 EEF1B2 SULT2B1 PALM2AKAP2 DDX19B ZSCAN2 TRMT6 PHKB INTS3 LANCL1 VTCN1 SCML1 ATF7IP2 DAB2
PRRC2A ATRN SLC7A5 LYL1 PTP4A1 CLDN12 OGN TNFRSF19 PSIP1 LAMA2 CAPN10 LAMB2 FBP1 INHBA ARHGAP45 ZNF674 HIP1R TRAPPC3 OMA1 HEBP1 ST6GAL1 GAPVD1 MYCL HLX LACTB
PURA PTPN6 PPP1R3E NOLC1 UQCR10 NDUFV1 AKAP5 FBXO9 VWF POLDIP3 ZNF222 LTN1 FBXO5 EIF2B4 SLC39A11 FBXL19 EIF2B3 ARPP19 CCDC28A-AS1 SYNGR2 COX6A2 CDCA3 ITGA2B RSU1 CSRP1
RNF6 POU6F1 OSBP FAM187A ZC3HC1 SEPTIN9 TGIF1 FBXO28 ZBED11 C19orf73 KLHL21 LRRC43 NARS2 OTUD7B MED10 HACD2 MSANTD3 CNOT12 VIPAS39 BNIP1 DENND1A RPL27A FCGR2A ADAMDEC1 TM4SF4
GTF2H1 TAF3 FAM174C MAP3K12 ZNF860 PRMT5 PPAN PAWR PALS2 WBP11 GALE ZNF226 POM121L2 ARSJ C3AR1 DDX24 DSG3 TASL UBE2V1 CIC SH3D19 LRP10 MRPL10 SYK KRTAP4-9
GNAS USP40 ZFP36L1 GRAMD2B CEP350 MET EIF1AX CCT5 EIF3K EMC7 TICAM2 UTP15 OSBPL3 TLCD1 NELFE TBX18 DDX39A UBALD2 PPM1F MAPDA NHLRC1 IFNA14 PNRC2 IKZF2 ZBTB18
SFSWAP RBBP9 SOX6 TADA3 RBPJ PLGRKT CDK20 SDF2 IK RNF157 LY96 EIF2S2 PCF11 SPAG17 FERMT1 TBC1D22A GBA2 VWA7 CLNS1A ARL2 SMARCD2 PI4KA NHEJ1 UTP6 TEKTIP1
CACHD1 CYB5R5 FAM178B LAMB4 TIGIT RAD54B FIBP RBM27 SCAND3 VRK1 SHC4 FPGT SLC6A12 TTLL5 RSAD1 RCAN1 STC2 HAUS6 INTS9 GBP3 CDKL4 WDR93 ZNF563 TTC39C RPL15
CLIC5 ATP5PB PSMD5 BLVRA GINM1 GAR1 UBAP2L CENPL ODAD4 C21orf58 IFT70B DZIP1 HSPH1 SMARCAD1 ACER3 FRYL GADD45B TMC7 USP14 HTT EAPP C19orf81 WDR89 PARN AK9
PLA2G4D CDON CFAP57 ENDOG SLC9A7 SIL1 FZD9 MED14 LRIG2 SPOCK1 H2AC18 SLC22A4 TYK2 ROBO4 NECAB2 ITGAX ELP2 CUTA RPA2 SEC22C NUPR1 ABCC4 RARA ASXL1 SPMIP4
PPP1R14C EEFSEC UNC5C IFT38 DNAJA2 STAT1 PCLAF GPR88 YPEL4 SUSD1 ARSB FDXR SGK2 ASPSCR1 SLC15A4 TESK1 ALG3 BUD31 ZNF628 OSBPL10 PACRGL MIGA2 NRBP1 CHCHD1 HEATR1
TMEM209 SNCG UFL1 ATOSB ALG10B TCAP VAC14 ADGRF4 FAABTP MAST2 KIF3A BMAL2 KIAA0513 LRRC59 CAPNS1 NFATC4 DAZL FAM216A SAP30BP MMP1 HCAR2 NECTIN4 CDC37 PREP JMJD4
SLC2A4RG TSPAN8 ELANE LY6K COPS9 CRIP2 PCBP3 POU6F2 TTC16 YIF1B COA3 ZNF277 PGAP2 VXN TPD52 APEX2 CFAP99 MARCHF7 ESYT1 BLOC1S5 JAML PPOX ODF2 GDAP1 PTRH2
SCG5 GFI1 DLL1 KLHL4 PTTG1 THG1L ZBTB40 TLCD2 PLD3 AHCTF1 CCL4 IL36G EPC1 LRRC41 GID8 MAPK10 IPO4 NT5C2 HLTF TRAJ25 NPL AIP NRP1 TGFBRAP1 FOXD3
RHOF CHD2 ANAPC16 SF1 IQCB1 C11orf21 IARS1 RHOD CHMP1B DOP1B ALDH1L1 SCAMP5 SAV1 TMEM170A NEK10 ARL3 TFAM PNPLA8 MTF2 MAP1LC3B KHK MSI2 COL21A1 POLR1F SMIM10L2A
RAP1GAP PPARG QKI TEF SLC68A1 TXNDC5 PDE4B IL18BP NAMPT DCAF4L2 RBM45 FCRL1 AHCYL1 DISC1 ZNF784 EPHA4 CSF3 POLR1D ZC3H15 TOP3B NOL10 BCS1L LBX2 KMT2E TBL1XR1
APBA2 NADK CNEP1R1 LRRC46 TTBK2 GAL3ST4 PSME3 DAPK2 TNRC6B H1-2 HBM TRIM54 ZBTB37 NSUN5 LRRC36 TBL1X CDHR3 ASF1A CTC1 ABCE1 CREB3L2 WDR45 RPS5 ZNF512 TIMM29
DNAJA3 TEX12 MFSD1 XRCC4 CCDC9B TMPRSS15 CACNB1 RAD51AP1 ARHGEF10L ERH TBK1 ENDOU ELN ST3GAL2 HASPIN PACS1 LRBA SCN4B FGD2 RND2 AOX1 AAMDC CACNB3 NUDT7 PA2G4
TM9SF2 RPL22 RPL7L1 TPM4 CNPY1 BMPR2 SPOUT1 DMGDH HSPA8 CCT6A ITPKA QTRT1 NATD1 BUD23 IAPP ITFG1 TIGD6 TKFC BLVRB DRG2 TVP23B ACAA1 KYAT3 ZNF544 FANCD2
INO80E MAFG STX2 PIK3R6 PCNP BTBD1 PRKAB2 SIRT7 PDCL3 DDX39B PIGO KHNYN TMOD2 SAA1 SYNE1 TLR6 RFX6 LSP1 RNASE7 IPCEF1 SDR16C5 DALRD3 PRUNE2 PLEKHA8 NSFL1C
VKORC1 TP73 SRPRB GMDS CORIN FAM76B NIPA1 CHCHD6 EPHA1 LRTOMT CBY1 GPR18 CPNE5 CCDC148 PSMC2 RAB15 EXOC8 NCAPH2 NBEAL1 PAXX GRXCR2 DNAH2 F2RL1 FPGS REV3L
PRXL2B SRPK1 CGA HACD3 PTCH1 DECR2 PAICS ACTR8 TMEM165 FGFR1 MTHFSD EEF1AKMT4-ECE2 DIRAS1 SUPT4H1 KRT78 TIPIN SETDB1 NXPE1 CTH GATAD2B TTC12 ZFYVE16 DBP RCHY1 ANKRD18B
MCTP1 PHLDB3 HESX1 CLEC2B GPR137C ANKMY1 MVB12B RAC3 RAB7B ATG9A SBK3 HACE1 METTL18 EMC10 STAR TCEAL8 TXNDC16 ANKRD2 PMEL KCTD3 NECTIN1 LRRC57 TRAPPC6A PGP ACTR3
PRKRIP1 MTAP GLCCI1 CRYAB MTFR2 HSF2BP CR1L SNRPB2 CDK15 CEACAM19 KCNJ10 RXYLT1 TCF7L2 TMEM14C RPS6KB1 SLC36A1 COL6A1 AKAP8L TMEM258 ZBED5 ZNF444 HRH1 GSR PDK2 RGL1
UBE2S DNAAF11 MTG2 TNIP1 ACTR5 CD109 CRYZ IMMP1L CRYGC HRC RIPOR1 MEGF8 EXOC4 RAB19 CCDC40 MYCBP2 GPR162 TUT1 TOPORS CAMK2B APPBP2 ZMAT5 RPAP3 PLEKHF2 AFF4
FERMT3 ZNF770 ARHGAP33 RXFP1 EXOSC2 NECTIN3 STYK1 HPSE KCNA6 BAALC ZNF772 GALNT11 POMT1 EMG1 PISD SUOX BPIFC CGN SLC16A7 C12orf42 STX18 ELP1 LAD1 NRG2 ZNF143
SWSAP1 ZNF286A EVX2 ZCWPW2 TMEM169 RPS3A GOLGA8A GARS1 AGBL5 PAFAH2 GTF2A1 UTP14A UGDH S100A12 EIF3E TTC3 NISCH ZNF875 TOM1L2 CREBL2 SLC47A2 SYPL1 ME1 ZBP1 STRAP
NMNAT2 CFAP210 FABP6 FHAD1 RNF212 PAOX MYADM SLC16A5 RWDD1 PRPF40B INKA2 DCTN2 COMMD3-BMI1 SLC60A2 RUFY1 UGT2B28 PRRG4 FBXO15 EIF3M FAM133B ZBTB1 CNN3 KMT2A SRSF11 N4BP2L2
JUN PLEKHM1 TXLNB MCPH1 METTL25B TTC6 IL24 IGLV3-21 SLC35E4 ISL2 CFAP73 KAT7 CHPT1 CNTN1 YIPF2 MRPL44 ITPKC UBN1 UMODL1 PCBP4 HIF1AN ZNF488 AGAP3 EHBP1 PPP1R1C
ZBTB17 CLCN2 ANP32E SAP30 RAB7A PDE6D SCAMP4 SPTLC2 SPIN4 ITPR1 GHRHR EIF3D MARVELD2 WWOX PRSS3 MIEF1 RASSF6 CAP1 VAV3 CSRNP2 TSC22D2 ST3GAL4 KRABD3 PREX1 RIOK3
NFATC3 ABCC12 SOD2 RFXANK NASP ZNF608 BMI1 SLC66A3 KIF22 SGSM2 TGIF2 TPD52L1 NUP37 KRTCAP3 DVL2 RACGAP1 SLC10A7 BRMS1L MRPL13 PTMA RABEPK CHN2 WBP4 SBSN GREB1
PHF19 PALM3 PDE7A OSMR APP CC2D1B TADA1 STK3 VAMP4 FXYD7 UBXN6 LYRM7 RSPH3 PTGFR EPHB1 RNF114 DYNC1LI1 PLA2G4F ZYG11A RPL39 RSRC1 GPR82 PNO1 TMEM150B RRAS
DPH2 THUMPD3 SHLD3 SLAIN1 VPS4B SLC35A3 ARRDC1 FOXS1 UEVLD IL10RB ZFYVE1 RBMX IL17RD ACOT9 YARS1 GPBP1 PITPNM2 TXNDC2 CORO2A NPTN RHEBL1 SLC19A3 SLC7A6OS FKBP9 RO60
HPCAL4 H2AZ1 FBXL2 CLDN10 KCNC3 CREG2 CLMB PHB1 MRPS18A SYT17 ASAP1 TUT7 CCDC194 HSPG2 RDH5 ZNF787 PXK NSMCE1 TMEM184C HSCB RNF130 CNTN5 OGT CYP4B1 AP1AR
VPS37D RGMB RPGR POC1B-GALNT4 CLCN3 RAB29 MGAM CCT2 ARAF SLC66A1 ZNF681 BFSP1 IGF1R LMO7 METTL8 ZFAND2B FBLN1 BOP1 TACC2 PRKAR2B SEPHS2 SLIT3 PDXP POLR2E CAPRIN1
ASB18 EEPD1 NFE2L2 SLC39A9 ZNF136 ZNF547 HNRNPA0 RASL11A ENPP4 SRSF1 FMO1 ANKRD37 NEMP1 SIRAL1 AKR1A1 C2CD2 MROH7 FSIP1 CIT TMEM131 EPG5 INKA1 ZNRD2 GPRASP3 FAS
GPR35 PPP1R8 ARID3A ELP4 CEP170 LOC440313 RFX1 RABGAP1 SPG11 YME1L1 RAB40C TLK1 DYNC1I1 AP2B1 PHTF2 UNC93B1 L2HGDH DCTN6 IL13RA1 PSMC3IP LRRC40 STX16 UBL3 HAVCR2 MON2
ART5 CPAMD8 ADO EIF5A REN CCL3L1 PNPLA4 UGT2B10 PHGDH ZNF79 BCCIP NDUFA12 UQCC4 TFRC ARHGEF6 SMAD4 SRP9 ZNF761 HMGB2 SNAI3 MRPL39 CSTPP1 TENT4A RAB20 ITIH4
TLE1 TWF2 PDCD6 VAV1 DNAJC7 GCFC2 LDLRAD4 GCC2 GULP1 EPOR CNR1 VWCE SERPINB2 SLC1A5 CMC4 PRICKLE3 SPHK1 SKP2 RPS2 FGL1 MGAT5B SNRPC DPYSL5 CENPV SYVN1
ZBTB41 THBS4 STK11IP COQ5 PLXNC1 FHIP1A PTPN7 PPP2R3C CHST7 PLCE1 TNXB CDCA7L INCA1 RD3L GLB1 TAF1 SPRY4 GALNT12 FGF5 UBALD1 ARRDC2 TMEM229B TTC19 UBXN10 GBP4
OR8B8 CEBPB SEMA4D QPCT FASTKD4 TMEM253 SLC39A1 SP100 NUDT9 SCARA5 ZKSCAN5 EEF1D TMEM271 SWAP70 C9orf43 ENY2 SND1 WDR7 TRA2A SCN3A JADE1 GALNT15 RPRD1A GNAT1 PCSK4
HAUS2 ST7 COPS7B FXYD6 HNRNPF IRF2BP2 RBP4 AKAP7 EGF C1orf185 C2orf78 NDC80 SNX13 RPS13 SMNDC1 ZFTA ZNF33A EXO1 SLFN12L ZNF175 NOCT PPM1B RETSAT BBC3 TEX2
RNF41 TCFL5 HAUS3 PER2 PON1 DNAAF3 FEN1 ADGRF3 FAM186A PPP1R42 UBB NDUFS1 SNAPIN APC2 SLC25A19 SLC25A42 COPE AHI1 ACTN3 TBC1D31 ZNF709 WDR5B HERC6 ADGRG7 CDC5L
ABHD14A-ACY1 GNAZ DPY19L2 FAM43A SMCHD1 MSRA PFDN4 PTGES3L ICAM4 APH1B CEPT1 HEG1 DOK2 ZBTB42 BCL2 FCHO1 CFAP157 TASOR2 RAD50 RNF167 CTRB1 DENND5A LDHA ZMYM6 ATP8B2
CCR9 DNAI1 CYP2E1 GASK1B HNRNPD AQP10 EIF4E SCN8A RABL3 SCOC H2AC11 CELSR3 ABHD12 POPDC3 STYXL1 EIF2S3 SDHAF2 MED7 N4BP2 SMARCE1 FAM78A ERV3-1 ARL2-SNX15 ALPP TRMT44
H2AC14 BAG1 CREB1 PLEKHG2 RAB35 PIGF MED8 DARS2 KCNIP4 LETM1 ESRRB RBCK1 GATA3 ZC3H12C ANKRD11 GDA NPIPB8 SMCO4 DTNB S100A3 TENM2 ZNF688 ACADM CCDC32 SLC26A2
UBE2R2 KAZALD1 CCS ARHGEF9 CCNA2 RARRES1 URB2 LTO1 PDHX CCDC38 SLC43A1 CD34 TNKS PLA2G6 C2 LIMK2 JDP2 TBC1D1 SRP68 DOCK5 SKAP1 CDPF1 ALDH18A1 TARS2 PIERCE2
PRR7 DCP2 GPR34 LYRM1 COL7A1 LPAR1 ZDHHC12 CCDC186 MBOAT7 SART1 MED26 CDC7 DMAC2 NDUFV3 TRIM40 SPARCL1 POR MRPS24 ARMC9 RAB27B PGM2 FYB2 UGT2B15 FBXL8 IMMT
HNF4A PHYHD1 ONECUT2 DDX56 CANT1 CNOT11 EFCAB13 GANC TFPI DROSHA ATN1 PLXND1 MTRF1 ELL ELOVL1 MRPS22 SH2D5 GNG5 BCL7C CISD2 ZNF623 KNSTRN DDHD2 GLIS1 HACD4
UBE2D2 GNAL RNASET2 PDGFRL COQ9 H2AC7 SH3GLB1 PML COG5 ELMO1 MRPL2 ROCK2 SLN BIRC3 MRPS15 WARS1 PLAG1 CNTROB CDC40 CCT3 EVA1B ADISSP NDUFB9 RNF40 SVIL
SF3B1 MIDN RACK1 ANKRD54 MGLL MED29 PSMG1 SLC50A1 SYNE2 KRT86 BRI3BP PTPRC F11R PPA1 GXYLT2 TATDN3 SRGN PIGL SPRED2 PKD2L2 GBE1 RASAL3 TMEM44 CEP83 C4orf36
PIGB SPAG6 SRGAP2 NOP58 MFAP2 MED12L FN3KRP DBN1 STARD3 H2BC18 ZSWIM8 PRDM8 NTPCR ZBTB35 PPP6R1 TMEM105 NME3 ZNF585B FAM193A CPM KIF2A CSF2 ADAT1 SEPTIN10 GGPS1
MED21 MTFR1 BICDL2 SIGLEC10 LNPEP CFAP68 ARMC2 NCBP3 PRSS16 DHX40 BCKDHB LAMTOR4 RERE CCDC7 DNM2 ARHGAP44 KBTBD2 VPS13D NT5DC2 LINC02694 FN3K ZDHHC2 NANOG TLN1 HCLS1
EPN3 PRKCSH ETS2 RPF1 TSC22D1 GPR19 PEA15 BRD9 ZNF721 HSD17B12 AIDA TIMM17A GCNT2 ERBB3 CARINH HOMEZ CYB5R2 TRMT61B LHFPL2 SMC3 NRXN1 GPHRB KAT8 DYNC2I1 TRIP13
HSP90B1 MCTP2 BMS1 SECISBP2L MFF OSGEPL1 ZNF678 MRPL45 COTL1 TNPO3 RFESD ENGASE MTTP CENPQ NFIA RPS10-NUDT3 CTSC TENM1 CNOT7 DTL ZACN C11orf96 IL17RC NOL3 RALGAPA1
TRIM9 DENND11 MBNL2 EFCAB6 RPH3AL SLC37A3 OSBPL1A KIF16B CTR9 AP1S1 TMEM267 ADIPOR2 CIMIP6 AP1G1 TNFRSF17 CREB5 MYOT SLC6A6 WDTC1 GFI1B MIOS ANLN NOP53 EID2 WASHC5
SERTAD4 PFN2 PHF21B MT2A CDK5R1 SREK1 PGM1 TEX15 FMO4 TGDS RNF10 POFUT3 DEF6 BHMT SERPINB7 C11orf71 NEURL1 PSMD14 KDM2B MROH8 SMAD3 TNK2 FIBCD1 PSMA3 DNM3
AADAC TSGA10 MALSU1 THSD8 ZNF165 CLCA2 DERL3 ZFYVE19 SYMPK SAMD13 TMEM106B FIMP1 SPSB3 TRAM2 CDCP1 EIF3F TUBB3 TSEN15 ABL2 CFAP53 PREPL IL33R CCL22 POLR1B BAZ1B
BCL11A BOLA3 ATG4B ZNF274 MDH1B ZNF410 PABIR3 SRI HES4 RPS11 MOB4 ELAC2 PRKDC ARIH2 HPCA PLPPR4 ARFGEF2 TIMCC TAF1C PUM2 PLCG1 TBCEL NRIP1 ULK1 C1orf116
ALOX5 ZNF514 PDCD1LG2 MAK KPNB1 MTR TARDBP MC1R DMAP1 CMTR1 TANGO2 MASP1 NME2 COA6 OR2AK2 FXR1 MYDGF RBMXL1 ERP27 MED6 ZNF260 TRIM69 SRRM3 ENTPD8 CDK13
PRR13 ZFP1 DUSP22 MYL2 SOS1 IZUMO4 CHAF1A CDR2L POLE3 MRGPRX4 FSAF1 CTSE RPL29 ANKRD46 SEMA5A COG4 POLR3G ZNF511-PRAP1 HBS1L SVOP CLBA1 RAB31 ZNF219 CBFA2T2 MPC2
RPUSD1 ATR FBXO45 FAM3D SIT1 ZNF451 UCKL1 ISY1 OCIAD1 BACH1 CDH26 TRAPPC6B TBC1D30 RGL2 SLX9 IGSF9 WDR24 HGS TRIM63 ARL13B GPATCH11 METTL23 ZNF564 FAM220A PJVK
SRSF10 COX7C SAMD5 VRTN TM2D1 TARBP2 FBXO31 INO80B-WBP1 RHOH NET1 MYB ANKRD63 LENEP INPP5F PIGY TFR2 TMEM147 GEN1 HOXC13 VDAC1 CAMK2D PPP1R35 VWA2 CYRIB HYLS1
ARMCX6 KBTBD4 USP54 TSPYL4 CAPN3 SCYL3 ADORA2A WDR43 RHNO1 ITGB1 PSMB1 GIMAP1 GATAD1 CNST FASTKD2 INTS7 TSSC4 CTHRC1 MSRB1 WDR76 RBP1 LRRC61 RUFY3 TMEM214 USP49
BLOC1S5-TXNDC5 SHFL SLC51A DSTYK TARS1 SKA1 CTSZ FAM180A KLHL27 NID1 FANK1 FGA ASAP2 SUPT3H BLM CEP68 MORF4L2 STK35 LTA CLCA4 ELP3 CLEC19A LPP BRD10 RPP21
SH2D2A GTF2F2 AIG1 SYT8 MDN1 CSNK2A2IP KRTAP10-6 CCDC8 PFDN2 IFNAR1 C14orf119 SPIDR SPEF2 NBR1 FASTK RPGRIP1L ATP6V0A1 ACSL1 CAT U2AF1L4 RIMKLA GMEB2 FKBP14 TMA7 ZC3H3

Transcription factor: JUNB (JunB proto-oncogene, AP-1 transcription factor subunit)
